Organism: Homo sapiens
Source: Gene Ontology annotations
Aspect: biological process
Evidence codes: IEA electronic annotation

Genes annotated directly (1):
- TARBP2 (TARBP2 subunit of RISC loading complex): involved in, IEA

GO term: regulation of siRNA processing
Any process that modulates the frequency, rate or extent of siRNA processing.
Identifier: GO:0070921
Synonyms: regulation of chromatin silencing by small RNA, production of siRNA; regulation of production of siRNA involved in chromatin silencing by small RNA; regulation of production of siRNA involved in RNA interference; regulation of RNA interference, production of siRNA
Parent terms: is a regulation of regulatory ncRNA processing
Regulates: regulates siRNA processing
